methylmalonyl-CoA epimerase activity
Sus scrofa, Gene Ontology annotations

Catalysis of the reaction: (R)-methylmalonyl-CoA = (S)-methylmalonyl-CoA.

Identifier: GO:0004493
Parent terms: is a racemase and epimerase activity
Aspect: molecular function
Evidence codes: IEA electronic annotation

Genes annotated directly (1):
- MCEE (methylmalonyl-CoA epimerase): enables, IEA
